Rift valley fever virus (STRAIN ZH-548 M12): curated Gene Ontology annotations
Source: UniProt-GOA
Evidence codes: EXP inferred from experiment; IDA direct assay; IMP mutant phenotype; ISS sequence or structural similarity

5'-3' RNA polymerase activity (molecular function, GO:0034062)
- L (RNA-directed RNA polymerase L): enables, EXP PMID:34787453

protein-macromolecule adaptor activity (molecular function, GO:0030674)
- NSS (Non-structural protein S): enables, IDA (part of symbiont-mediated suppression of host interferon-mediated signaling pathway; occurs in host cell nucleus; has input UniProtKB:P32780; has input UniProtKB:Q9UK99) PMID:24403578

host cell Golgi apparatus (cellular component, GO:0044177)
- GP (Envelopment polyprotein): located in, EXP PMID:3046119
- L: located in, ISS
- N (Nucleoprotein): located in, ISS

host cell Golgi membrane (cellular component, GO:0044178)
- GP: located in, EXP PMID:21445316; located in, EXP PMID:12414959; located in, IDA PMID:12414959

host cell cytoplasm (cellular component, GO:0030430)
- N: located in, ISS
- NSS: located in, EXP PMID:25918396

host cell endoplasmic reticulum (cellular component, GO:0044165)
- L: located in, ISS

host cell endoplasmic reticulum membrane (cellular component, GO:0044167)
- GP: located in, ISS

host cell endoplasmic reticulum-Golgi intermediate compartment (cellular component, GO:0044172)
- L: located in, ISS
- N: located in, ISS

host cell mitochondrial outer membrane (cellular component, GO:0044193)
- GP: located in, EXP PMID:23097454; located in, IDA PMID:23097454

host cell nucleus (cellular component, GO:0042025)
- N: located in, ISS
- NSS: is active in, IDA PMID:24403578; located in, EXP PMID:25918396; located in, EXP PMID:10233964

virion component (cellular component, GO:0044423)
- GP: located in, IDA PMID:24489907

virion membrane (cellular component, GO:0055036)
- GP: located in, ISS

RNA-templated viral transcription (biological process, GO:0039696)
- L: involved in, ISS

negative stranded viral RNA replication (biological process, GO:0039689)
- L: involved in, ISS
- NSS: involved in, IMP PMID:16501102

symbiont-mediated perturbation of host cell-cell junction (biological process, GO:0044067)
- NSS: involved in, EXP PMID:33087469

symbiont-mediated perturbation of host cytoskeleton (biological process, GO:0052039)
- NSS: involved in, EXP PMID:33087469

symbiont-mediated suppression of host apoptosis (biological process, GO:0033668)
- GP: involved in, IDA PMID:23097454; involved in, IDA PMID:17913816

symbiont-mediated suppression of host gene expression (biological process, GO:0039657)
- NSS: involved in, IMP PMID:16501102

symbiont-mediated suppression of host interferon-mediated signaling pathway (biological process, GO:0140886)
- NSS: involved in, IDA PMID:24403578

symbiont-mediated suppression of host transcription (biological process, GO:0039653)
- NSS: involved in, IMP PMID:15331713

symbiont-mediated suppression of host transcription initiation from RNA polymerase II promoter (biological process, GO:0039602)
- NSS: involved in, IDA PMID:14980221

symbiont-mediated suppression of host type I interferon-mediated signaling pathway (biological process, GO:0039502)
- NSS: involved in, IMP PMID:16501102; involved in, IMP PMID:15331713

viral budding from Golgi membrane (biological process, GO:0046760)
- GP: involved in, IDA PMID:24314631

virion assembly (biological process, GO:0019068)
- GP: involved in, IDA PMID:21445316
